Organism: Mus musculus
Source: DIANA-TarBase v9

Targets supported by HITS-CLIP, sRNA-Seq (1):
Brd4

microRNA: mmu-miR-379-3p
